GO term: heparosan-N-sulfate-glucuronate 5-epimerase activity
Species: Caenorhabditis elegans
Database: Gene Ontology annotations
Description: Catalysis of the reaction: (heparosan-N-sulfate)(n) = (heparan-N-sulfate)(n). Converts D-glucosyluronate residues to L-iduronate residues.
Identifier: GO:0047464
Synonyms: heparosan-N-sulphate-glucuronate 5-epimerase activity
Parent terms: is a racemase and epimerase activity, acting on carbohydrates and derivatives
Aspect: molecular function
Evidence codes: IBA biological aspect of ancestor; IEA electronic annotation; ISS sequence or structural similarity

Genes annotated directly (1):
- hse-5 (D-glucuronyl C5-epimerase): enables, IEA; ISS; IBA
